photoreceptor layer
Mus musculus, Alliance of Genome Resources curated wild-type expression

Identifier: EMAPA:35686
Parent terms: part of retina layer
Child terms with annotated genes: photoreceptor layer inner segment (32); photoreceptor layer outer segment (33)
Aspect: anatomical structure

Genes expressed here (87):
- Cetn3 (centrin 3): (TS28, immunohistochemistry) PMID:31628458
- Nr2e3 (nuclear receptor subfamily 2, group E, member 3): (TS28, immunohistochemistry) PMID:16868010
- Gba1 (glucosylceramidase beta 1): (TS27, RNA in situ) PMID:11749048
- Nhlh2 (nescient helix loop helix 2): (TS28, RNA in situ) PMID:24148613
- Abca4 (ATP-binding cassette, sub-family A member 4): (TS28, immunohistochemistry) PMID:20436469
- Clrn1 (clarin 1): (TS28, immunohistochemistry) PMID:19539019
- Pals1 (protein associated with LIN7 1, MAGUK family member): (TS28, immunohistochemistry) PMID:25636444
- Sulf1 (sulfatase 1): (TS28, RNA in situ) PMID:17593974
- Mir183 (microRNA 183): (TS28, RNA in situ) PMID:17597072; (TS27, RNA in situ) PMID:31653921
- Vsx2 (visual system homeobox 2): (TS28, RNA in situ) PMID:24148613
- Cetn1 (centrin 1): (TS28, immunohistochemistry) PMID:19539019
- Gatad1 (GATA zinc finger domain containing 1): (TS28, RNA in situ) PMID:12062807; (TS27, RNA in situ) PMID:12062807
- Otx2 (orthodenticle homeobox 2): (TS28, immunohistochemistry) PMID:10891582; (TS28, immunohistochemistry) PMID:22411557; 2 more
- Iqcb1 (IQ calmodulin-binding motif containing 1): (TS28, immunohistochemistry) PMID:15723066
- Opn1mw (opsin 1 (cone pigments), medium-wave-sensitive (color blindness, deutan)): (TS28, immunohistochemistry) PMID:19014374; (TS28, immunohistochemistry) PMID:32994318; 3 more
- Pcdhb16 (protocadherin beta 16): (TS28, immunohistochemistry) PMID:18279309
- Arr3 (arrestin 3, retinal): (TS27, immunohistochemistry) PMID:28288836
- Rac1 (Rac family small GTPase 1): (TS27, immunohistochemistry) PMID:17653061; (TS28, immunohistochemistry) PMID:17653061
- Vax2 (ventral anterior homeobox 2): (TS28, RNA in situ) PMID:10421837
- Tlr7 (toll-like receptor 7): (TS28, immunohistochemistry) PMID:40521682
- Esrrb (estrogen related receptor, beta): (TS28, RNA in situ) PMID:18179891
- Opn1sw (opsin 1 (cone pigments), short-wave-sensitive (color blindness, tritan)): (TS27, immunohistochemistry) PMID:17436273; (TS27, immunohistochemistry) PMID:19014374; 4 more
- Atp6v0a1 (ATPase, H+ transporting, lysosomal V0 subunit A1): (TS28, immunohistochemistry) PMID:20711468
- Rnu11 (U11 small nuclear RNA): (TS28, RNA in situ) PMID:25492806
- Rbl1 (RB transcriptional corepressor like 1): (TS28, immunohistochemistry) PMID:15939381
- Optn (optineurin): (TS28, immunohistochemistry) PMID:15607428
- Fam161a (family with sequence similarity 161, member A): (TS28, RNA in situ) PMID:20705279
- Rnu12 (RNA U12, small nuclear): (TS28, RNA in situ) PMID:25492806
- Six6 (sine oculis-related homeobox 6): (TS28, RNA in situ) PMID:24148613
- Whrn (whirlin): (TS28, RNA in situ) PMID:16434480; (TS28, immunohistochemistry) PMID:17584769
- Bsg (basigin): (TS28, immunohistochemistry) PMID:15037112
- Tub (TUB bipartite transcription factor): (TS28, RNA in situ) PMID:9700199
- Dll1 (delta like canonical Notch ligand 1): (TS28, RNA in situ) PMID:24148613
- Cfap144 (cilia and flagella associated protein 144): (TS28, RNA in situ) PMID:30279523
- Atxn7 (ataxin 7): (TS28, immunohistochemistry) PMID:12039035
- Slc7a11 (solute carrier family 7 (cationic amino acid transporter, y+ system), member 11): (TS28, immunohistochemistry) PMID:31396687
- Rab8a (RAB8A, member RAS oncogene family): (TS28, immunohistochemistry) PMID:20592197
- Limk2 (LIM domain kinase 2): (TS28, immunohistochemistry) PMID:16399995
- Crb1 (crumbs family member 1, photoreceptor morphogenesis associated): (TS28, RNA in situ) PMID:11744384
- Cthrc1 (collagen triple helix repeat containing 1): (TS28, immunohistochemistry) PMID:16678498
- Myh10 (myosin, heavy polypeptide 10, non-muscle): (TS28, immunohistochemistry) PMID:8089273; (TS27, immunohistochemistry) PMID:8089273
- Spag5 (sperm associated antigen 5): (TS28, immunohistochemistry) PMID:23351521
- Rcvrn (recoverin): (TS28, immunohistochemistry) PMID:32994318; (TS28, immunohistochemistry) PMID:28288836; 2 more
- Prpf3 (pre-mRNA processing factor 3): (TS28, RNA in situ) PMID:21283520
- Mir182 (microRNA 182): (TS28, RNA in situ) PMID:17597072
- Rax (retina and anterior neural fold homeobox): (TS28, RNA in situ) PMID:9177348
- Mak (male germ cell-associated kinase): (TS28, RNA in situ) PMID:8359591
- Arhgef25 (Rho guanine nucleotide exchange factor 25): (TS28, immunohistochemistry) PMID:21663592
- Atp6v0a2 (ATPase, H+ transporting, lysosomal V0 subunit A2): (TS28, immunohistochemistry) PMID:20711468
- Hpn (hepsin): (TS28, immunohistochemistry) PMID:8346233
- Afdn (afadin, adherens junction formation factor): (TS28, immunohistochemistry) PMID:10704870
- Rho (rhodopsin): (TS28, immunohistochemistry) PMID:36343670; (TS28, immunohistochemistry) PMID:17436273; 6 more
- Cdh2 (cadherin 2): (TS28, RNA in situ) PMID:12126948
- Mpp1 (membrane protein, palmitoylated): (TS28, RNA in situ) PMID:17584769; (TS28, immunohistochemistry) PMID:17584769
- Arl6 (ADP-ribosylation factor-like 6): (TS28, immunohistochemistry) PMID:20333246
- Rhoa (ras homolog family member A): (TS28, immunohistochemistry) PMID:17653061; (TS27, immunohistochemistry) PMID:17653061
- Elovl4 (ELOVL fatty acid elongase 4): (TS27, immunohistochemistry) PMID:15028285; (TS28, immunohistochemistry) PMID:15028285
- Prickle1 (prickle planar cell polarity protein 1): (TS28, knock-in reporter) PMID:23420014
- Opa3 (optic atrophy 3): (TS28, immunohistochemistry) PMID:21613372
- Pax6 (paired box 6): (TS28, RNA in situ) PMID:24148613
- Mir96 (microRNA 96): (TS28, RNA in situ) PMID:17597072
- Rhbdd2 (rhomboid domain containing 2): (TS28, immunohistochemistry) PMID:23386608
- Samd11 (sterile alpha motif domain containing 11): (TS27, RNA in situ) PMID:16539743; (TS28, RNA in situ) PMID:16539743
- Atoh7 (atonal bHLH transcription factor 7): (TS27, knock-in reporter) PMID:32741043
- Thrb (thyroid hormone receptor beta): (TS28, RNA in situ) PMID:17436273
- Psap (prosaposin): (TS28, immunohistochemistry) PMID:15469878
- Jag2 (jagged 2): (TS28, RNA in situ) PMID:24148613
- Neurod1 (neurogenic differentiation 1): (TS28, RNA in situ) PMID:24148613
- Cdc42 (cell division cycle 42): (TS28, immunohistochemistry) PMID:17653061; (TS27, immunohistochemistry) PMID:17653061
- Neurod4 (neurogenic differentiation 4): (TS28, RNA in situ) PMID:24148613
- Plagl2 (pleiomorphic adenoma gene-like 2): (TS28, RNA in situ) PMID:16193498
- Rbl2 (RB transcriptional corepressor like 2): (TS28, immunohistochemistry) PMID:15939381
- Plag1 (pleiomorphic adenoma gene 1): (TS28, RNA in situ) PMID:16193498
- Rnu4atac: (TS28, RNA in situ) PMID:25492806
- Notch1 (notch 1): (TS28, RNA in situ) PMID:24148613
- Crx (cone-rod homeobox): (TS28, immunohistochemistry) PMID:22411557; (TS27, immunohistochemistry) PMID:22411557; 2 more
- Six3 (sine oculis-related homeobox 3): (TS28, RNA in situ) PMID:24148613
- Myh9 (myosin, heavy polypeptide 9, non-muscle): (TS27, immunohistochemistry) PMID:8089273; (TS28, immunohistochemistry) PMID:8089273
- Rora (RAR-related orphan receptor alpha): (TS27, immunohistochemistry) PMID:19014374; (TS28, immunohistochemistry) PMID:19014374
- Cacna1d (calcium channel, voltage-dependent, L type, alpha 1D subunit): (TS28, immunohistochemistry) PMID:19959638
- Rnu6atac: (TS28, RNA in situ) PMID:25492806
- Slc7a14 (solute carrier family 7 (cationic amino acid transporter, y+ system), member 14): (TS28, immunohistochemistry) PMID:24670872; (TS28, immunohistochemistry) PMID:35394837
- Cfap161 (cilia and flagella associated protein 161): (TS28, RNA in situ) PMID:34172766
- Rom1 (rod outer segment membrane protein 1): (TS28, immunohistochemistry) PMID:16000322
- Jag1 (jagged 1): (TS28, RNA in situ) PMID:24148613
- Mcm6 (minichromosome maintenance complex component 6): (TS27, immunohistochemistry) PMID:18265020
- Htra1 (HtrA serine peptidase 1): (TS28, RNA in situ) PMID:22407321

Further genes annotated to more specific terms (32):
- Abcg1 (ATP binding cassette subfamily G member 1)
- Abcg4 (ATP binding cassette subfamily G member 4)
- Adcy1 (adenylate cyclase 1)
- Ahi1 (Abelson helper integration site 1)
- Cds1 (CDP-diacylglycerol synthase 1)
- Cep164 (centrosomal protein 164)
- Cerkl (ceramide kinase-like)
- Cnga1 (cyclic nucleotide gated channel alpha 1)
- Crocc (ciliary rootlet coiled-coil, rootletin)
- Cst6 (cystatin E/M)
- Gnat1 (G protein subunit alpha transducin 1)
- Golga2 (golgin A2)
- Gpsm2 (G-protein signalling modulator 2 (AGS3-like, C. elegans))
- Hsp90aa1 (heat shock protein 90, alpha (cytosolic), class A member 1)
- Hspa8 (heat shock protein family A (Hsp70) member 8)
- Islr (immunoglobulin superfamily containing leucine-rich repeat)
- Klc3 (kinesin light chain 3)
- Megf9 (multiple EGF-like-domains 9)
- Pcdhb22 (protocadherin beta 22)
- Ppfia1 (protein tyrosine phosphatase, receptor type, f polypeptide (PTPRF), interacting protein (liprin), alpha 1)
- Ppfia2 (protein tyrosine phosphatase, receptor type, f polypeptide (PTPRF), interacting protein (liprin), alpha 2)
- Prcd (photoreceptor disc component)
- Prom1 (prominin 1)
- Rdh11 (retinol dehydrogenase 11)
- Rp1 (retinitis pigmentosa 1 (human))
- Rpgrip1 (retinitis pigmentosa GTPase regulator interacting protein 1)
- Rxrg (retinoid X receptor gamma)
- Scaper (S phase cyclin A-associated protein in the ER)
- Slc16a1 (solute carrier family 16 (monocarboxylic acid transporters), member 1)
- Spata7 (spermatogenesis associated 7)
- Supv3l1 (suppressor of var1, 3-like 1 (S. cerevisiae))
- Tfam (transcription factor A, mitochondrial)
